Organism: Drosophila melanogaster
Source: FlyBase phenotype annotations (phenotypic class, or the anatomical structure affected)

Genes whose perturbation gives this phenotype (1):
- mud (mushroom body defect): mud<2> PMID:8313986

Phenotype: abdominal 7 neuroblast NB3-5
Any neuroblast NB3-5 (FBbt:00001375) that is part of some abdominal segment 7 (FBbt:00000028).
Identifier: FBbt:00003603
Synonyms: A7 neuroblast 9; A7 neuroblast NB3-5; abdominal 7 dorso-lateral neuroblast; abdominal 7 neuroblast 9; abdominal 7 neuroblast NB3-5; neuroblast 9 of abdominal segment 7
Parent terms: is a abdominal neuroblast NB3-5; is a anterior abdominal neuroblast; part of abdominal segment 7
